# CDK18

Organism: Homo sapiens
Source: Harmonizome dataset Pathway Commons Protein-Protein Interactions
Set type: interacting protein
Association: protein-protein associations from low-throughput or high-throughput protein-protein interaction data
Measurement: association by data aggregation

cyclin-dependent kinase 18.  (NCBI Entrez Gene Database, 5129)

Genes (213):
TMEM94, TBC1D22A, TRAP1, AGAP3, CCDC6, CTSB, SEC24D, UBL4A, PKP2, KIAA0930, CCND2, ARAF, CDK17, GIGYF1, SAMD4A, EIF3I, PDZD11, LMO7, PLEKHA7, CABLES2, IRS4, OSBPL3, HDAC7, PPM1H, SEC23A,
PPFIBP1, CGN, BAD, CEP170B, FIBP, HSPA8, SHROOM2, CRTC1, TIAM1, CCT7, C2CD5, CAMKK1, CCNK, BRAF, CRTC3, YWHAE, CDKN1A, CEP170, DOCK11, FOXO3, HDAC5, MAGED2, GNB4, SACK1B, HDAC4,
PAK4, CLASP1, NELFA, PPFIA1, CCT6A, KIF1B, LARP4B, KIAA1671, EIF4E2, KLC3, TP53BP2, GIGYF2, KIF1C, LSR, PPP2CB, SIPA1L3, KLC2, RAPGEF6, CDK3, PRKCI, REEP1, VAMP8, YWHAG, MAP2K1, CCNB1,
NCKIPSD, SORBS1, MARK3, R3HDM2, CBL, CSNK1A1, CDK5, RTKN, CCT4, ABLIM1, AKT1S1, PLEKHA5, R3HDM1, CCNA2, WNK1, MAST3, VPS33B, TBC1D1, TRIM32, C1QBP, REEP4, EEF2, MARK2, CYLD, CCDC85B,
YWHAQ, UBC, EDC3, PI4KB, AMPD2, PHLDB2, HSP90AA1, RAB11FIP2, MARK1, HSP90AB1, AFDN, RASAL2, KLC1, STUB1, NCKAP1, CCT5, DMTN, MAP3K2, TTC28, SH3RF1, RABEP1, SHROOM3, RASSF8, YWHAZ, CRTC2,
NADK, USP54, TANC2, TRIP11, PUM1, SLC25A6, DENND1A, BLTP3B, RAB11FIP1, YWHAB, TPD52L1, KLC4, CYFIP2, LUZP1, NTPCR, YWHAH, SHKBP1, GLUD1, ZFP36L2, CDK16, PPP2R5D, CLASP2, CDC25C, SAMD4B, MAP2K2,
VIPAS39, CCT8, DENND4C, PTPN13, SH3RF3, MTREX, SRGAP2, KIF23, TBC1D4, MTMR12, MTR, TBC1D5, USP8, TBC1D22B, BAG6, CEP250, NF1, PFKFB2, RAF1, ZCCHC8, TCP1, PARD3, CDC42EP1, GRIP1, PARP8,
RICTOR, TSC1, DDX6, STAM, CCT3, CCT2, PPP5C, SORBS2, CDKN1B, NELFB, IRS2, NAV1, KIF5B, LARP1, BCAR1, RALGPS2, EXO1, LIMA1, KSR1, CCND3, HGS, PTPN14, EPB41L3, STK3, BAIAP2,
TSC2, SH3PXD2A, CABLES1, PIK3C2A, ARHGEF2, GAPVD1, DENND4A, MAST2, APP, GARRE1, FAM53C, NSRP1, DCAF7

Link: http://www.ncbi.nlm.nih.gov/gene/5129
